Relations of Homo sapiens SIM2 in MSigDB transcription factor motif sets, through Pathway Commons

SIM2 has its expression controlled by MYOD1; TCF3.